Organism: Homo sapiens
Source: Harmonizome dataset DisGeNET Gene-Phenotype Associations
Set type: phenotype
Association: gene-phenotype associations curated from genetic association studies
Measurement: genetic association by data aggregation from genome-wide association and other genetic association studies

Genes (9):
ERBB2 DYRK1A NOTCH1 CYP2D6 SLCO1B1 NR3C2 PCSK9 BCL2 ANGPTL4

Gene list: Hepatic Impairment
Link: https://www.disgenet.org/browser/0/1/0/C0948807
